Phenotype: dorsal larval melanophore stripe
Species: Danio rerio
Database: ZFIN single-gene phenotypes, by affected structure or process
Description: A larval melanophore stripe that forms a band extending from the head to the tail along the dorsal apex of the myotomes.
Identifier: ZFA:0005221
Parent terms: is a larval melanophore stripe
Aspect: zebrafish anatomy

Genes whose perturbation gives this phenotype (7):
- ful: (melanocyte mislocalised laterally) ful<tq279/tq279> ZDB-PUB-970210-32
- mc1r (melanocortin 1 receptor): (melanocyte decreased amount) mc1r<iim18/iim18> (TU) ZDB-PUB-190701-16; (melanocyte decreased amount) mc1r<iim17/iim17> (TU) ZDB-PUB-190701-16; (melanocyte decreased amount) mc1r<iim19/iim19> (TU) ZDB-PUB-190701-16
- oca2 (oculocutaneous albinism II): (iridophore mislocalised anteriorly) oca2<w77/w77> ZDB-PUB-140210-22
- tfec (transcription factor EC): (iridophore absent) tfec<ba6/ba6> ZDB-PUB-210114-18; (iridophore decreased amount) tfec<ba6/ba6> ZDB-PUB-210114-18; (iridophore absent) tfec<vc60/vc60> ZDB-PUB-210114-18
- trim33 (tripartite motif containing 33): (has extra parts of type iridophore) trim33<tb222b/tb222b> ZDB-PUB-970210-32; (has extra parts of type iridophore) trim33<ty57/ty57> ZDB-PUB-970210-32; (has extra parts of type iridophore) trim33<tg234/tg234> ZDB-PUB-970210-32; 4 more
- tyr (tyrosinase): (iridophore mislocalised anteriorly) tyr<tk20/tk20> ZDB-PUB-140210-22
- vps11 (VPS11 core subunit of CORVET and HOPS complexes): (vacuole increased amount) vps11<w66/w66> ZDB-PUB-130708-44; (melanosome decreased amount) vps11<w66/w66> ZDB-PUB-130708-44
